Disease: immunodeficiency 23
Species: Xenopus laevis
Database: Alliance of Genome Resources disease annotations
Description: A combined T cell and B cells immunodeficiency characterized by marked atopy and autoimmunity caused by increased T(H)2 and T(H)17 cytokine production by CD4(+) T cells, T-cell lymphopenia, reduced memory B-cell numbers, recurrent respiratory and skin infections beginning in early childhood, increased serum IgE, and variable developmental delay or intellectual impairment that has material basis in homozygous or compound heterozygous mutation in the PGM3 gene on chromosome 6q14.1.
Identifier: DOID:0111953
Synonyms: CID due to PGM3 deficiency; combined immunodeficiency due to PGM3 deficiency; IMD23; Immunodeficiency-Vasculitis-Myoclonus Syndrome; immunodeficiency with hyper IgE and cognitive impairment; IVMS
Parent terms: is a autosomal recessive disease; is a combined T cell and B cell immunodeficiency
Evidence codes: IEA electronic annotation

Associated genes (1):
- pgm3.L (phosphoglucomutase 3 L homeolog): implicated via orthology, IEA based on PGM3 (Hsa)
